Organism: Homo sapiens
Source: HGNC gene groups

Members (4):
PTX3, NPTX2, PTX4, NPTX1

Gene group: Long pentraxins
References: PMID:20357257.
Identifier: HGNC group 1142
Parent terms: subgroup of Pentraxins (PTX)
